NPAS1 (neuronal PAS domain protein 1)
Homo sapiens, ChEA3 tissue library, prostate

Content: genes co-expressed with the factor in samples of this tissue

Co-expressed genes (300):
SPINK4, AC002985.3, CHURC1-FNTB, BIRC7, DRC10, GAL3ST1, AURKC, CTD-2587H24.4, MAMSTR, TBX20, KRT83, HAND1, CIDEA, CES5A, PSD, NT5C3AP1, TSKS, SHD, SNCG, RHOXF1, FABP4, RP11-578F21.6, LGALS12, CTD-2026G22.1, DEFB124,
XPNPEP2, EGFL6, S100A6, PPP1R14A, HAS1, SEL1L2, SLC39A12, RP5-874C20.8, CTD-2528L19.4, IL13, SLC5A7, BTBD16, RASGEF1C, RIT2, RP3-369A17.6, GPX4, HCST, NCAPH2, FXYD6-FXYD2, SLN, BCO1, CEACAM21, CASR, TH, ANGPTL5,
VIP, MROH2A, GSTM1, ZIM2, COX7A1, VASP, SNX31, NYAP1, TSNAXIP1, CES1P1, PTGS1, PSME1, RP11-244E17.1, SYN1, EIF1, PMM1, ART5, SLC6A12, ARPC4-TTLL3, DCTN2, TNNI2, GLT1D1, SLC13A2, WASHC3, TCEA2,
WDR49, NR1H4, CCDC102A, RTN2, EVPLL, AC002310.11, TRAPPC1, RAB3IL1, RPS16, ZNF833P, INMT-MINDY4, TNNT3, ATP13A4, AC084219.2, GFRA3, UBE2M, PKD2L1, IGLV8-61, P2RX6, ODAD4, SPAG7, CD81, GRIN3B, SH3GL1P3, AOC4P,
MYL6, ZHX1-C8orf76, CH17-224D4.2, CCDC61, DNAAF19, SLC2A8, PPP1R36, HOXB8, WDR25, PIWIL4, REM1, RP11-343C2.11, HSPA12B, TULP2, NTHL1, CLU, SKAP1, DYNC1I1, ZFYVE21, KCNN1, PLAAT5, OCEL1, KAT5, CRB2, COX7A2,
CTC-260E6.2, SLC35D2, PGLS, ENKD1, RABAC1, RARRES2, CTSF, ZNF222, EGFL7, PPP1R35, LRRC23, CHCHD6, CSNK1A1P1, NSMCE1, GAP43, CCDC178, ADCY8, PDK2, EMID1, CUTC, SNTA1, TOR1AIP1, MYO18B, HS3ST6, TMEM143,
STX4, LENG1, MIR1199, HCN2, ADA, PRMT1, PRPH, MYOZ1, RPL28, MCOLN1, RADX, UQCRC1, GNA14, RIBC1, SYS1-DBNDD2, BATF, DYRK4, TMEM219, BCL2L12, KCNIP1, AC008074.1, PRIMPOL, BLVRB, PKIG, ALG1L1P,
ZNF653, HCFC1R1, IL34, NUBP1, SLC25A3, THOC6, PRDX5, ATP5MF-PTCD1, ZNF77, TOR2A, GCHFR, THPO, INTS9, PMF1-BGLAP, REEP2, RAD23A, EXOSC5, RSPO2, PPP1R3F, SEZ6L, VAT1, TMED1, RBP1, NOC4L, SNRPD2,
TBX4, VPS37D, PCSK4, KCND1, BFSP1, LAMTOR2, GET3, ZNF622, RTF2, XAB2, RUNDC3B, PARD6A, SMIM26, CATSPER3, PRMT2, KLHL13, THYN1, MMP17, MSANTD3-TMEFF1, CD19, TMEM258, SAAL1, ZNF34, DNAAF11, SAE1,
TMEM147, HPD, SCG5, TMCO6, NRGN, TRPT1, SLC9A5, PKHD1L1, RNF130, MTCP1, PSMB7, HROB, ATOX1, LGI4, MANBAL, COLEC10, EBF3, NT5M, TYROBP, LHPP, TNNT2, RBM34, PIP4P2, MYL6B, ARHGEF25,
TLE5, HHEX, CPNE6, NSMCE4A, KCNJ12, XRCC1, TAC1, FKBP8, RNF167, ZNF775, PEX11G, EIF2D, YJU2, RNF25, ZNF202, ZNF410, UBXN6, CAT, LMTK3, RFXANK, KIF5A, FXR2, ADGRB3, POP5, PTPRN,
STOML2, SLC26A10P, MRPS22, PIH1D1, BCKDHA, DHRS12, UQCR10, HSPBP1, BIVM-ERCC5, MRPL53, TAB1, ZNF143, DCPS, GEM, IL11RA, CTNNAL1, MFGE8, USP39, PRX, IFFO1, JOSD2, ZDHHC12, DHRS11, ZDHHC1, SLC8A3
